Organism: Homo sapiens
Source: Harmonizome dataset DisGeNET Gene-Disease Associations
Set type: disease
Association: gene-disease associations curated from genetic association studies
Measurement: genetic association by data aggregation from genome-wide association and other genetic association studies

Genes (10):
- HLA-DPA1 (major histocompatibility complex, class II, DP alpha 1)
- HLA-DPB1 (major histocompatibility complex, class II, DP beta 1)
- IL13 (interleukin 13)
- IL15 (interleukin 15)
- IL6 (interleukin 6)
- POU5F1 (POU class 5 homeobox 1)
- SLC22A3 (solute carrier family 22 member 3)
- SOCS3 (suppressor of cytokine signaling 3)
- STAT6 (signal transducer and activator of transcription 6)
- TLR2 (toll like receptor 2)

Gene list: Schistosoma Hematobium Infection
Link: https://www.disgenet.org/browser/0/1/0/C0276926
